retinol O-fatty-acyltransferase activity
Bos taurus, Gene Ontology annotations

Catalysis of the reaction: acyl-CoA + retinol = CoA + retinyl ester.

Identifier: GO:0050252
Parent terms: is a acyltransferase activity, transferring groups other than amino-acyl groups
Aspect: molecular function
Evidence codes: IEA electronic annotation; ISS sequence or structural similarity

Genes annotated directly (3):
- AWAT2 (acyl-CoA wax alcohol acyltransferase 2): enables, IEA
- DGAT2 (diacylglycerol O-acyltransferase 2): enables, IEA; ISS
- DGAT1 (diacylglycerol O-acyltransferase 1): enables, IEA; ISS
